Lymphoid cell, Fetal liver
Mus musculus, CellMarker 2.0

Cell Ontology: CL:0001065
Papers: Comparative analysis of cell lineage differentiation during hepatogenesis in humans and mice at the single-cell transcriptome level. Cell research 2020 (PMID 32690901)
Tissue: Fetal liver
Condition: normal

Marker genes (3):
- Gmfg (glia maturation factor, gamma): experiment (PMID 32690901)
- Itga2b (integrin alpha 2b): experiment (PMID 32690901)
- Ptprc (protein tyrosine phosphatase receptor type C): reported as Cd45; experiment (PMID 32690901)
